Influenza A virus (A/Japan/305-/1957(H2N2)): curated Gene Ontology annotations
Source: UniProt-GOA
Evidence codes: ISS sequence or structural similarity

host cell cytoplasm (cellular component, GO:0030430)
- PA (Protein PA-X): located in, ISS

host cell nucleus (cellular component, GO:0042025)
- PA: located in, ISS
